Gene set: Palmityl-CoA
Species: Homo sapiens
Database: Harmonizome dataset HMDB Metabolites of Enzymes
Link: http://www.hmdb.ca/metabolites/HMDB01338
Set type: metabolite
Association: protein-metabolite associations by manual literature curation
Measurement: association by literature curation

Genes (110):
- AASDH (aminoadipate-semialdehyde dehydrogenase)
- ACAA1 (acetyl-CoA acyltransferase 1)
- ACAA2 (acetyl-CoA acyltransferase 2)
- ACAD10 (acyl-CoA dehydrogenase family member 10)
- ACAD11 (acyl-CoA dehydrogenase family member 11)
- ACAD8 (acyl-CoA dehydrogenase family member 8)
- ACAD9 (acyl-CoA dehydrogenase family member 9)
- ACADL (acyl-CoA dehydrogenase long chain)
- ACADM (acyl-CoA dehydrogenase medium chain)
- ACADS (acyl-CoA dehydrogenase short chain)
- ACADSB (acyl-CoA dehydrogenase short/branched chain)
- ACADVL (acyl-CoA dehydrogenase very long chain)
- ACBD3 (acyl-CoA binding domain containing 3)
- ACBD4 (acyl-CoA binding domain containing 4)
- ACBD5 (acyl-CoA binding domain containing 5)
- ACBD6 (acyl-CoA binding domain containing 6)
- ACBD7 (acyl-CoA binding domain containing 7)
- ACOT1 (acyl-CoA thioesterase 1)
- ACOT11 (acyl-CoA thioesterase 11)
- ACOT2 (acyl-CoA thioesterase 2)
- ACOT4 (acyl-CoA thioesterase 4)
- ACOT7 (acyl-CoA thioesterase 7)
- ACOT8 (acyl-CoA thioesterase 8)
- ACOT9 (acyl-CoA thioesterase 9)
- ACOX1 (acyl-CoA oxidase 1)
- ACOX2 (acyl-CoA oxidase 2)
- ACOX3 (acyl-CoA oxidase 3, pristanoyl)
- ACOXL (acyl-CoA oxidase like)
- ACSBG1 (acyl-CoA synthetase bubblegum family member 1)
- ACSBG2 (acyl-CoA synthetase bubblegum family member 2)
- ACSF2 (acyl-CoA synthetase family member 2)
- ACSF3 (acyl-CoA synthetase family member 3)
- ACSL1 (acyl-CoA synthetase long chain family member 1)
- ACSL3 (acyl-CoA synthetase long chain family member 3)
- ACSL4 (acyl-CoA synthetase long chain family member 4)
- ACSL5 (acyl-CoA synthetase long chain family member 5)
- ACSL6 (acyl-CoA synthetase long chain family member 6)
- ACSM1 (acyl-CoA synthetase medium chain family member 1)
- ACSM2A (acyl-CoA synthetase medium chain family member 2A)
- ACSM2B (acyl-CoA synthetase medium chain family member 2B)
- ACSM3 (acyl-CoA synthetase medium chain family member 3)
- ACSM4 (acyl-CoA synthetase medium chain family member 4)
- ACSM5 (acyl-CoA synthetase medium chain family member 5)
- ACSM6 (acyl-CoA synthetase medium chain family member 6)
- AGPAT1 (1-acylglycerol-3-phosphate O-acyltransferase 1)
- AGPAT2 (1-acylglycerol-3-phosphate O-acyltransferase 2)
- AGPAT3 (1-acylglycerol-3-phosphate O-acyltransferase 3)
- AGPAT4 (1-acylglycerol-3-phosphate O-acyltransferase 4)
- AGPAT5 (1-acylglycerol-3-phosphate O-acyltransferase 5)
- ALDH6A1 (aldehyde dehydrogenase 6 family member A1)
- AWAT1 (acyl-CoA wax alcohol acyltransferase 1)
- AWAT2 (acyl-CoA wax alcohol acyltransferase 2)
- BAAT (bile acid-CoA:amino acid N-acyltransferase)
- BCKDHA (branched chain keto acid dehydrogenase E1 subunit alpha)
- BCKDHB (branched chain keto acid dehydrogenase E1 subunit beta)
- BRD1 (bromodomain containing 1)
- CPT1A (carnitine palmitoyltransferase 1A)
- CPT1B (carnitine palmitoyltransferase 1B)
- CPT1C (carnitine palmitoyltransferase 1C)
- CPT2 (carnitine palmitoyltransferase 2)
- DBI (diazepam binding inhibitor, acyl-CoA binding protein)
- DBT (dihydrolipoamide branched chain transacylase E2)
- DGAT1 (diacylglycerol O-acyltransferase 1)
- DGAT2 (diacylglycerol O-acyltransferase 2)
- DGAT2L6 (diacylglycerol O-acyltransferase 2 like 6)
- ECI2 (enoyl-CoA delta isomerase 2)
- FABP2 (fatty acid binding protein 2)
- FABP3 (fatty acid binding protein 3)
- FAR1 (fatty acyl-CoA reductase 1)
- FAR2 (fatty acyl-CoA reductase 2)
- GCDH (glutaryl-CoA dehydrogenase)
- GLYAT (glycine-N-acyltransferase)
- GLYATL1 (glycine-N-acyltransferase like 1)
- GLYATL2 (glycine-N-acyltransferase like 2)
- GNPAT (glyceronephosphate O-acyltransferase)
- GPAM (glycerol-3-phosphate acyltransferase, mitochondrial)
- GPAT2 (glycerol-3-phosphate acyltransferase 2, mitochondrial)
- GPAT3 (glycerol-3-phosphate acyltransferase 3)
- GPAT4 (glycerol-3-phosphate acyltransferase 4)
- HADHA (hydroxyacyl-CoA dehydrogenase trifunctional multienzyme complex subunit alpha)
- HADHB (hydroxyacyl-CoA dehydrogenase trifunctional multienzyme complex subunit beta)
- IVD (isovaleryl-CoA dehydrogenase)
- LCLAT1 (lysocardiolipin acyltransferase 1)
- LIPC (lipase C, hepatic type)
- LPCAT1 (lysophosphatidylcholine acyltransferase 1)
- LPCAT3 (lysophosphatidylcholine acyltransferase 3)
- LPCAT4 (lysophosphatidylcholine acyltransferase 4)
- MECR (mitochondrial trans-2-enoyl-CoA reductase)
- MOGAT1 (monoacylglycerol O-acyltransferase 1)
- MOGAT2 (monoacylglycerol O-acyltransferase 2)
- MOGAT3 (monoacylglycerol O-acyltransferase 3)
- NUDT19 (nudix hydrolase 19)
- NUDT7 (nudix hydrolase 7)
- PECR (peroxisomal trans-2-enoyl-CoA reductase)
- PPARA (peroxisome proliferator activated receptor alpha)
- PPARD (peroxisome proliferator activated receptor delta)
- PPARG (peroxisome proliferator activated receptor gamma)
- PPT1 (palmitoyl-protein thioesterase 1)
- PPT2 (palmitoyl-protein thioesterase 2)
- SCD (stearoyl-CoA desaturase)
- SLC27A1 (solute carrier family 27 member 1)
- SLC27A2 (solute carrier family 27 member 2)
- SLC27A3 (solute carrier family 27 member 3)
- SLC27A4 (solute carrier family 27 member 4)
- SLC27A5 (solute carrier family 27 member 5)
- SOAT1 (sterol O-acyltransferase 1)
- SOAT2 (sterol O-acyltransferase 2)
- SPTLC1 (serine palmitoyltransferase long chain base subunit 1)
- SPTLC2 (serine palmitoyltransferase long chain base subunit 2)
- TRMO (tRNA methyltransferase O)
